GO term: outer dynein arm assembly
Species: Xenopus laevis
Database: Gene Ontology annotations
Description: The aggregation, arrangement and bonding together of a set of components to form an axonemal dynein outer arm, an outer arm structure present on the outer doublet microtubules of ciliary and flagellar axonemes.
Identifier: GO:0036158
Synonyms: ODA assembly
Parent terms: is a axonemal dynein complex assembly
Aspect: biological process
Evidence codes: IEA electronic annotation; IMP mutant phenotype; ISS sequence or structural similarity

Genes annotated directly (7):
- odad3.L (outer dynein arm docking complex subunit 3 L homeolog): acts upstream of or within, IEA
- clxn.S (calaxin S homeolog): acts upstream of or within, ISS
- dnaaf8.L (dynein axonemal assembly factor 8 L homeolog): acts upstream of or within, IMP PMID:33263282
- odad4.L (outer dynein arm docking complex subunit 4 L homeolog): acts upstream of or within, ISS; IEA
- dnaaf11.L (dynein axonemal assembly factor 11 L homeolog): acts upstream of or within, ISS
- daw1.S (dynein assembly factor with WDR repeat domains 1 S homeolog): acts upstream of positive effect, ISS
- zmynd10.L (zinc finger MYND-type containing 10 L homeolog): acts upstream of or within, ISS; IEA
